Organism: Mus musculus
Source: Gene Ontology annotations
Aspect: biological process
Evidence codes: ISO sequence orthology

Genes annotated directly (1):
- Ighe (Immunoglobulin heavy constant epsilon): involved in, ISO

Further genes annotated to more specific terms (3):
Cd27, Cd70, Ebag9

GO term: adaptive immune memory response
An immune response directed against a previously encountered antigen, being quicker and quantitatively better compared with the primary response.
Identifier: GO:0090716
Parent terms: is a adaptive immune response; is a immunological memory process
Child terms with annotated genes: adaptive immune memory response involving T cells and B cells (3)
